microRNA set: WP189 GPCRs Class A Rhodopsin like
Species: Mus musculus
Database: miEAA, miRWalk Pathways mature

microRNAs (25):
mmu-let-7b-5p, mmu-let-7d-5p, mmu-miR-124-3p, mmu-miR-128-3p, mmu-miR-149-5p, mmu-miR-150-5p, mmu-miR-15a-5p, mmu-miR-17-5p, mmu-miR-181a-5p, mmu-miR-19b-3p, mmu-miR-223-3p, mmu-miR-24-3p, mmu-miR-27b-3p, mmu-miR-297a-5p, mmu-miR-301b-3p, mmu-miR-30e-5p, mmu-miR-340-5p, mmu-miR-34b-5p, mmu-miR-362-5p, mmu-miR-425-5p, mmu-miR-503-5p, mmu-miR-708-5p, mmu-miR-758-3p, mmu-miR-7b-5p, mmu-miR-9-5p
